AVEL
Caenorhabditis elegans, Alliance of Genome Resources curated wild-type expression

Ventral cord interneuron, like AVD but outputs restricted to anterior cord.

Identifier: WBbt:0003864
Parent terms: is a lateral ganglion left neuron; is a head neuron; is a AVE; is a embryonic cell

Genes expressed here (65):
- grld-1 (RRM domain-containing protein): (Nematoda Life Stage, in situ reporter) PMID:21037582
- ceh-30 (Homeobox protein ceh-30): (L4 larva Ce, in situ reporter) PMID:32814896
- nsy-7 (Transcription factor nsy-7): (L4 larva Ce, in situ reporter) PMID:32814896
- ast-1 (Transcription factor ast-1): (Nematoda Life Stage, in situ reporter) PMID:16584723
- acr-2 (Acetylcholine receptor subunit beta-type acr-2): (Nematoda Life Stage, in situ reporter) PMID:33378642
- ncam-1 (NCAM (neural cell adhesion molecule) homolog): (Nematoda Life Stage, in situ reporter) PMID:19341471
- glr-2 (Glutamate receptor 2): (Nematoda Life Stage, in situ reporter) PMID:15371514; (Nematoda Life Stage, in situ reporter) PMID:33378642; 1 more
- ceh-48 (One cut domain family member): (L4 larva Ce, in situ reporter) PMID:32814896
- unc-3 (Transcription factor unc-3): (Nematoda Life Stage, in situ reporter) PMID:26705699
- rig-6 (Contactin rig-6): (Nematoda Life Stage, in situ reporter) PMID:19341471
- ceh-58 (Homeobox domain-containing protein): (L4 larva Ce, expression assay) PMID:32814896
- got-1.2 (Aspartate aminotransferase, cytoplasmic): (Nematoda Life Stage, in situ reporter) PMID:29649217
- srab-24 (G_PROTEIN_RECEP_F1_2 domain-containing protein): (Nematoda Life Stage, in situ reporter) PMID:29293491
- unc-80 (Protein unc-80): (Nematoda Life Stage, in situ reporter) PMID:35482723
- dop-3 (Dopamine receptor 3): (Nematoda Life Stage, in situ reporter) PMID:33378642
- ser-1 (G-protein coupled receptors family 1 profile domain-containing protein): (Nematoda Life Stage, in situ reporter) PMID:27151641
- ocr-2 (Ion transport domain-containing protein): (Nematoda Life Stage, in situ reporter) PMID:33378642
- nmr-2 (Ionotropic glutamate receptor C-terminal domain-containing protein;PBPe domain-containing protein): (Nematoda Life Stage, in situ reporter) PMID:11222641
- ceh-89 (Homeodomain-only protein): (L4 larva Ce, expression assay) PMID:32814896
- acc-1 (Acetylcholine-gated chloride channel subunit acc-1;Ligand-gated ion channel 50): (Nematoda Life Stage, in situ reporter) PMID:26705699
- ceh-8 (Homeobox domain-containing protein;Homeobox protein ceh-8): (L4 larva Ce, expression assay) PMID:32814896
- ceh-44 (Homeobox protein cut-like ceh-44): (L4 larva Ce, expression assay) PMID:32814896
- glr-1 (Glutamate receptor 1): (Nematoda Life Stage, in situ reporter) PMID:33378642; (Nematoda Life Stage, in situ reporter) PMID:7477293; 1 more
- flp-1 (SQPNFLRF-amide): (Nematoda Life Stage, in situ reporter) PMID:9733518; (Nematoda Life Stage, in situ reporter) PMID:15236235
- kel-8 (BACK domain-containing protein;BTB domain-containing protein;Kelch-like protein 8): (Nematoda Life Stage, in situ reporter) PMID:16394099
- zfh-2 (Zinc Finger and Homeobox;Zinc finger homeobox protein 4;Zinc finger protein): (L4 larva Ce, expression assay) PMID:32814896
- cam-1 (Tyrosine-protein kinase receptor cam-1): (Nematoda Life Stage, in situ reporter) PMID:10556063
- lgc-54 (Ligand-Gated ion Channel): (Nematoda Life Stage, in situ reporter) PMID:34388373
- frpr-4 (G-protein coupled receptors family 1 profile domain-containing protein): (Nematoda Life Stage, in situ reporter) PMID:26571132
- ceh-21 (Homeobox protein ceh-21): (L4 larva Ce, in situ reporter) PMID:32814896
- add-1 (Adducin-related protein 1;Class II aldolase/adducin N-terminal domain-containing protein): (Nematoda Life Stage, in situ reporter) PMID:22307086
- ubr-1 (E3 ubiquitin-protein ligase ubr-1): (Nematoda Life Stage, in situ reporter) PMID:29649217
- twk-2 (Potassium channel domain-containing protein): (Nematoda Life Stage, in situ reporter) PMID:35482723
- tax-6 (Serine/threonine-protein phosphatase 2B catalytic subunit): (Nematoda Life Stage, in situ reporter) PMID:11879652
- ceh-88 (Homeobox domain-containing protein): (L4 larva Ce, in situ reporter) PMID:32814896
- wrk-1 (Ig-like domain-containing protein): (Nematoda Life Stage, in situ reporter) PMID:19341471
- rig-1 (neuRonal IGCAM): (Nematoda Life Stage, in situ reporter) PMID:19341471
- ceh-100 (Homeobox domain-containing protein): (L4 larva Ce, expression assay) PMID:32814896
- cho-1 (High-affinity choline transporter 1): (Nematoda Life Stage, in situ reporter) PMID:26705699
- grk-2 (G protein-coupled receptor kinase 2): (Nematoda Life Stage, in situ reporter) PMID:28968387
- msi-1 (RNA-binding protein Musashi homolog 1): (Nematoda Life Stage, in situ reporter) PMID:24630719
- unc-42 (Homeobox protein unc-42): (Nematoda Life Stage, in situ reporter) PMID:26705699; (Nematoda Life Stage, immunohistochemistry) PMID:10207148; 2 more
- fax-1 (Nuclear hormone receptor family member fax-1): (Nematoda Life Stage, immunohistochemistry) PMID:16183052
- lin-41 (Protein lin-41): (Nematoda Life Stage, expression assay) PMID:35622497
- zag-1 (Zinc finger E-box-binding homeobox protein zag-1): (L4 larva Ce, in situ reporter) PMID:32814896; (Nematoda Life Stage, in situ reporter) PMID:30291162
- ncs-1 (Neuronal calcium sensor 1): (Nematoda Life Stage, in situ reporter) PMID:28143932
- inx-19 (Innexin-19): (Nematoda Life Stage, in situ reporter) PMID:33378642
- ceh-82 (Homeobox domain-containing protein): (L4 larva Ce, in situ reporter) PMID:32814896
- ceh-38 (Homeobox protein ceh-38;One cut domain family member): (L4 larva Ce, in situ reporter) PMID:32814896
- nmr-1 (LITAF domain-containing protein): (Nematoda Life Stage, in situ reporter) PMID:33378642; (Nematoda Life Stage, in situ reporter) PMID:11545720; 1 more
- gab-1 (Gamma-aminobutyric acid receptor subunit beta): (Nematoda Life Stage, in situ reporter) PMID:27740909
- ace-2 (Carboxylic ester hydrolase): (Nematoda Life Stage, in situ reporter) PMID:26705699
- exc-7 (RRM domain-containing protein): (newly molted young adult hermaphrodite Ce, expression assay) PMID:32550450
- ceh-74 (Homeobox domain-containing protein): (L4 larva Ce, in situ reporter) PMID:32814896
- lin-11 (Protein lin-11): (L4 larva Ce, expression assay) PMID:32814896; (Nematoda Life Stage, in situ reporter) PMID:11546744
- frpr-16 (G-protein coupled receptors family 1 profile domain-containing protein): (Nematoda Life Stage, in situ reporter) PMID:34465863
- glr-4 (GLutamate Receptor family (AMPA)): (Nematoda Life Stage, in situ reporter) PMID:33378642
- magi-1 (Guanylate kinase;Membrane-associated guanylate kinase, WW and PDZ domain-containing protein 2;PDZ domain-containing protein): (Nematoda Life Stage, in situ reporter) PMID:19551147
- crh-1 (CREB homolog crh-1): (Nematoda Life Stage, in situ reporter) PMID:31413073
- twk-40 (Potassium channel domain-containing protein): (Nematoda Life Stage, in situ reporter) PMID:35482723
- ceh-39 (Homeobox protein ceh-39): (L4 larva Ce, in situ reporter) PMID:32814896
- glr-5 (GLutamate Receptor family (AMPA)): (Nematoda Life Stage, in situ reporter) PMID:11222641
- tor-2 (Torsin): (Nematoda Life Stage, in situ reporter) PMID:15829632
- ceh-41 (Homeobox domain-containing protein): (L4 larva Ce, in situ reporter) PMID:32814896
- unc-17 (Vesicular acetylcholine transporter unc-17): (Nematoda Life Stage, in situ reporter) PMID:26705699
